Gene set: regulation of neuroinflammatory response
Species: Homo sapiens
Database: Harmonizome dataset GO Biological Process Annotations 2025
Link: http://amigo.geneontology.org/amigo/term/GO:0150077
Set type: biological process
Association: gene-biological process associations from curated gene annotations
Measurement: association by literature curation

Genes (22):
PTGS2, SBNO1, TNFRSF1B, IL1B, MMP8, CD200R1, MMP3, TNF, MMP9, TREM2, IL4, PLCG2, CALHM2, IL18, DAGLA, IGF1, SPHK1, NR1D1, IL33, CD200, IL6, NUPR1
